Relations of Homo sapiens NSMCE4A in curated interaction databases, through Pathway Commons

NSMCE4A interacts with AKT2 (IntAct/BioGRID) [PMID 28514442]; BMAL2 (IntAct/BioGRID) [PMID 28514442]; BRCA1 (IntAct) [PMID 29656893]; BRCA2 (IntAct/BioGRID) [PMID 26186194, 28514442, 33961781]; C6orf141 (IntAct/BioGRID) [PMID 28514442, 33961781]; CFAP184 (BioGRID) [PMID 33961781]; CLEC16A (BioGRID) [PMID 36538041]; CTAG2 (BioGRID) [PMID 33961781]; CUL3 (BioGRID) [PMID 35563538]; DNAJB2 (IntAct/BioGRID) [PMID 26186194, 28514442, 33961781]; HASPIN (BioGRID) [PMID 33961781]; HECW2 (BioGRID) [PMID 24163370]; HSPB1 (IntAct/BioGRID) [PMID 25277244]; IER2 (IntAct/BioGRID) [PMID 26186194, 28514442, 33961781]; KLF11 (IntAct) [PMID 32814053]; KRT37 (BioGRID) [PMID 33961781]; L3MBTL1 (IntAct/BioGRID) [PMID 28514442, 33961781]; MAGEA1 (IntAct/BioGRID) [PMID 21364888, 25590999]; MAGEB1 (BioGRID) [PMID 21364888]; MAGEC2 (BioGRID) [PMID 21364888]; MAGED2 (BioGRID) [PMID 21364888]; MAGED4 (IntAct/BioGRID) [PMID 21364888]; MAGED4B (IntAct/BioGRID) [PMID 21364888]; MAGEE1 (BioGRID) [PMID 33961781]; MAGEH1 (BioGRID) [PMID 21364888].
NSMCE4A interacts with NDN (IntAct/BioGRID) [PMID 21364888]; NSMCE1 (IntAct/BioGRID) [PMID 18086888, 26186194, 28514442, 30185588, 33961781]; NSMCE2 (IntAct) [PMID 18086888]; NSMCE3 (IntAct/BioGRID) [PMID 18086888, 20864041, 21364888, 26186194, 27427983, 28514442 and 2 more]; ODAD3 (IntAct/BioGRID) [PMID 26186194, 28514442, 33961781]; OGT (BioGRID) [PMID 32994395]; OLFM2 (BioGRID) [PMID 33961781]; PJA1 (IntAct/BioGRID) [PMID 28514442, 30185588, 33961781]; PPARD (BioGRID) [PMID 26186194, 33961781]; PTP4A3 (BioGRID) [PMID 33961781]; RPL15 (BioGRID) [PMID 33961781]; SIRT6 (IntAct/BioGRID) [PMID 28514442]; SLF1 (BioGRID) [PMID 33961781]; SLF2 (BioGRID) [PMID 33961781]; SMC5 (IntAct/BioGRID) [PMID 18086888, 26186194, 28514442, 30185588, 33961781, 36373674]; SMC6 (IntAct/BioGRID) [PMID 18086888, 26186194, 26496610, 28514442, 33961781]; SRPK1 (IntAct/BioGRID) [PMID 23602568]; SRPK2 (IntAct/BioGRID) [PMID 23602568]; STAU1 (BioGRID) [PMID 36232890]; TP53BP1 (IntAct) [PMID 29656893]; TRIM31 (BioGRID) [PMID 25590999]; TSPYL6 (IntAct/BioGRID) [PMID 28514442, 33961781]; TUFT1 (BioGRID) [PMID 26186194, 33961781]; TULP2 (IntAct/BioGRID) [PMID 28514442, 33961781]; ZNF597 (IntAct/BioGRID) [PMID 26186194, 28514442, 33961781].
NSMCE4A interacts with ZRANB1 (BioGRID) [PMID 35944360].
NSMCE4A is in a complex with MAGEA1 (CORUM) [PMID 25590999]; NSMCE1 (IntAct) [PMID 14681455, 27427983, 32389690]; NSMCE2 (IntAct) [PMID 14681455, 27427983, 32389690]; NSMCE3 (IntAct) [PMID 14681455, 27427983, 32389690]; SLF1 (IntAct) [PMID 14681455, 27427983, 32389690]; SLF2 (IntAct) [PMID 14681455, 27427983, 32389690]; SMC5 (IntAct) [PMID 14681455, 27427983, 32389690]; SMC6 (IntAct) [PMID 14681455, 27427983, 32389690]; TRIM31 (CORUM) [PMID 25590999].